Gene list: hereditary hemorrhagic telangiectasia
Species: Homo sapiens
Database: Harmonizome dataset DISEASES Text-mining Gene-Disease Association Evidence Scores
Description: An autosomal dominant disease characterized by the presence of multiple arteriovenous malformations that lack intervening capillaries and result in direct connections between arteries and veins. (Human Disease Ontology, DOID_1270)
Set type: disease
Association: gene-disease associations from automated text-mining of biomedical literature
Measurement: association by text-mining

Genes (92):
ACVRL1 ENG GDF2 SMAD4 BMPR2 TGFB1 BMP10 TGFBR1 BMPR1A TGFBR2 TMEM100 RASA1 ACVR2A ID1 EGFLAM PTP4A2 DYNLT4 SMAD2 ZYX ERBIN COL5A1 SMAD6 TEAD4 NOS3 GLMN
SMAD5 FYN SMAD3 KCNK3 ALK ZNF79 EFNB2 TGFB3 TOR1A NR1H2 PPP2R2B NBPF1 CCM2 LTBP1 KRT84 EIF2AK4 KRIT1 ITGA1 SPTAN1 ESM1 VEGFA STXBP1 PTPRJ RHOA TGFBR3
SRRM1 ITGB8 NR2F2 MAP3K1 ITGB6 IFITM1 ITGB7 SMAD7 ACVR1 DAB2 IL33R PDIA3 PEG10 CLNK PIK3R1 JAG1 TREX1 HEY2 TRPC3 ANGPT2 TGFB2 FBN1 EFNA1 GJA4 ID3
VWF ICAM2 DYNLT1 CRK HEY1 CDK9 EPHB4 FGF10 PROX1 F8 ITGB4 MIR210 GDF5 NCR3 ID2 JUP THBD
